Relations of Homo sapiens TNFRSF4 in curated interaction databases, through Pathway Commons

TNFRSF4 interacts with NUFIP2 (BioGRID) [PMID 29352114]; RC3H1 (BioGRID) [PMID 29352114]; SIVA1 (HPRD) [PMID 12478477]; TNFRSF9 (BioGRID/HPRD) [PMID 15941918]; TNFSF4 (IntAct/DIP) [PMID 8076595, 16905106]; TRAF1 (BioGRID/HPRD) [PMID 15941918]; TRAF2 (IntAct/BioGRID/HPRD) [PMID 9418902, 10518213, 15941918]; TRAF3 (BioGRID/HPRD) [PMID 9418902, 15941918]; TRAF4 (BioGRID/HPRD) [PMID 15941918]; TRAF5 (BioGRID/HPRD) [PMID 9488716, 15941918].